GO term: hard palate development
Species: Mus musculus
Database: Gene Ontology annotations
Description: The biological process whose specific outcome is the progression of the hard palate from an initial condition to its mature state. This process begins with the formation of the structure and ends with the mature structure, whatever form that may be including its natural destruction. The hard palate is the anterior portion of the palate consisting of bone and mucous membranes.
Identifier: GO:0060022
Synonyms: palatum durum development
Parent terms: is a animal gross anatomical part developmental process; part of secondary palate development
Aspect: biological process
Evidence codes: IDA direct assay; IEA electronic annotation; IGI genetic interaction; IMP mutant phenotype; ISO sequence orthology

Genes annotated directly (11):
- Sox11 (SRY (sex determining region Y)-box 11): involved in, IMP PMID:15254231
- Arl15 (ADP-ribosylation factor-like 15): acts upstream of or within, IMP PMID:37773757
- Itgb6 (integrin beta 6): acts upstream of or within, IGI with Itgb8 PMID:19118215
- Foxe1 (forkhead box E1): involved in, IEA; ISO
- Dlg1 (discs large MAGUK scaffold protein 1): acts upstream of or within, IMP (results in development of hard palate) PMID:11238884; IMP (results in development of hard palate) PMID:17435047
- Tbx1 (T-box 1): acts upstream of or within, IMP PMID:30121012
- Fzd2 (frizzled class receptor 2): acts upstream of or within, IGI with Fzd1 (results in development of hard palate) PMID:20940229; IMP (results in development of hard palate) PMID:20940229
- Fzd1 (frizzled class receptor 1): acts upstream of or within, IGI with Fzd2 (results in development of hard palate) PMID:20940229
- Mmp25 (matrix metallopeptidase 25): acts upstream of or within, IMP PMID:20809987
- Gabrb3 (GABRB3, gamma-aminobutyric acid type A receptor subunit beta 3): acts upstream of or within, IDA PMID:12606284; IDA PMID:7581464; IMP PMID:7581464; IMP PMID:8146195; 1 more
- Itgb8 (integrin beta 8): acts upstream of or within, IGI with Itgb6 PMID:19118215
